Phenotype: digestive/alimentary phenotype
Species: Mus musculus
Database: Mouse Genome Informatics, Mammalian Phenotype annotations of single-gene genotypes
Description: the observable morphological and physiological characteristics of the mammalian system dedicated to the mechanical, chemical, and enzymatic processing of food that are manifested through development and lifespan
Identifier: MP:0005381
Parent terms: is a mammalian phenotype
Child terms with annotated genes: abnormal digestive system morphology (1334); abnormal digestive system physiology (601)
Further genes annotated only to more specific terms: 1586

Genes whose perturbation gives this phenotype (2):
- Olfm4 (olfactomedin 4): Olfm4<tm2.1(EGFP/cre/ERT2)Cle>/Olfm4<+> PMID:30449703
- Scgn (secretagogin, EF-hand calcium binding protein): Scgn<em2Ezb>/Scgn<em2Ezb> PMID:31663849
